Organism: Homo sapiens
Source: ChEA3 tissue library, skin
Content: genes co-expressed with the factor in samples of this tissue

Co-expressed genes (300):
PCMTD1 KMT2E NEBL ZNF273 BCL11B CA13 SH3BP2 FBXW7 CD1A HIPK1 PDCD4 ZC2HC1A CLPX NFIB AADACL2 CH507-9B2.9 SLC15A1 FAM135A OTUD7A TFAP2C FAM153B MYB SIAH1 ID4 PLEKHA1
BCL11A GAN IQANK1 ANKRD46 CD1E CLCN3 LRIG2 CNTNAP3B CLDN8 GLCCI1 PPP1R2 TPRG1 RAB14 SMIM14 CLEC2A SPAG16 ZFP14 YTHDC1 PANK1 HYCC2 ENDOU AC025335.1 MAP3K1 MAF MKRN1
TRA2A NAB1 BTC GLB1L3 GRIP1 MYLK4 UVSSA LRRC1 PPP4R3A MAP4K5 ATAD2B NPY1R FAM153A OTUD1 SRRM1 ALG13 CD9 SLC22A3 VPS36 C11orf71 ZNF677 ZBTB43 N4BP2L1 ZBTB18 TMEM168
ZFAND6 TNFRSF19 PREPL P2RY1 TANC1 TNFRSF13C DLG2 RAB3D GATM GIPC2 FAM221A AFTPH RABL2A CPEB2 USP6 ACADL AXIN2 HAL KIF21A CLINT1 P2RY14 GTF2IP1 RAB6A RNF149 CPEB3
TET3 SLC22A5 RAB1A HECA CTD-2287O16.1 YPEL2 FGFR2 CHPT1 MBTD1 ZNF548 ZNF431 PPM1B NFIA RP11-504P24.3 GCH1 CDC37L1 RCOR3 RMND5A MANSC1 CNTD1 SHTN1 RORA RP11-569G9.7 CCDC152 MRFAP1L1
AFF1 MAT2B POLR2M GABPB2 RAB40B ARHGEF35 GRHL2 RPL23 XK NDUFA5 RETREG1 CDC42SE2 GLTP BRWD3 MTHFD2L MBNL2 TMEM106B TRIT1 YTHDC2 GABARAPL2 RP11-35D5.4 KLF8 REST ETFBKMT FBXO3
MPP7 PSMD5 H3-3B GJA1 TSPAN13 UBE4B ARHGAP12 MEAF6 IL33 PHYHIPL USP32P1 TULP4 TAF1 H3-3A KRT77 BPIFC ZNF711 LDLRAD3 ZDHHC21 OARD1 PCF11 LSM14A GCA LRATD1 NPTN
SLC71A3P EGLN1 NIPAL1 SRGAP2C SLC28A3 RALYL ARAP2 YTHDF2 NAP1L2 MYO6 CACNB2 NMNAT3 ZNG1F ADTRP PPP6C ELMOD1 BMP7 PLEKHF2 ARGLU1 KDM2B RALA SMARCA2 TRAPPC6B SLC9C1 FAM204A
SNIP1 PPP1R14C HOOK3 FAM13C ETV3 PLA2G4D ZC3H11A CSRNP3 PPM1L TMEM65 CCL15-CCL14 PCDHB14 GSTA4 ZC3H6 MMD SS18L1 CLDN16 MYLIP AC005251.3 MPZL3 SOX6 HOMER2 TMPRSS11GP SLC19A2 AK7
SCD5 EIF4E CTNNBIP1 PEX11B REEP1 EPPK1 ABI1 KLRF2 SLC25A30 DLG5 TIFA TAPT1 ANGPTL5 SRSF2 FAM76B EFNA5 NPNT SLC16A10 ZNF772 TUFT1 FOXQ1 RUNDC3B RERGL ZNF224 ATF7IP2
HEY2 OCLN EEF1AKMT2 LMBRD1 SULT1E1 STK24 STXBP3 ZMAT1 TIAM1 GAL3ST4 TUSC1 PCMTD2 PROM2 SLITRK2 AL928654.7 MOB1B CTD-2290C23.1 ARL5A LY75 ATP7A SPRY1 LRRC8B RIOX2 HACE1 NHLRC3
MRTFB CCL14 ITM2A KLF5 RAB2B NCOA2 KLF11 CARD8 SPTLC3 CLIP4 TTC32 RPS6KA5 RAB11A ANKRD62P1 DAAM1 GRAMD1C CLDND1 ABO RABGAP1L MTATP6P26 ZRANB2 LEPR KIF13A EEF1DP3 CILK1

Transcription factor: L3MBTL4 (L3MBTL histone methyl-lysine binding protein 4)
